Organism: Homo sapiens
Source: CellMarker 2.0
Tissue: Brain
Condition: normal

Marker genes (1):
- EMX1 (empty spiracles homeobox 1): review (PMID 33888112)

Cell type: Dorsal forebrain progenitor cell, Brain
Papers: Applications of brain organoids in neurodevelopment and neurological diseases. Journal of biomedical science 2021 (PMID 33888112)
